mRNA export from nucleus
Caenorhabditis elegans, Gene Ontology annotations

The directed movement of mRNA from the nucleus to the cytoplasm.

Identifier: GO:0006406
Synonyms: mRNA export from cell nucleus; mRNA export out of nucleus; mRNA transport from nucleus to cytoplasm; mRNA-nucleus export
Parent terms: is a RNA export from nucleus; is a mRNA transport; part of gene expression
Child terms with annotated genes: poly(A)+ mRNA export from nucleus (12); mRNA export from nucleus in response to heat stress (1)
Aspect: biological process
Evidence codes: IBA biological aspect of ancestor; IEA electronic annotation; NAS non-traceable author statement

Genes annotated directly (3):
- ncbp-1 (Nuclear cap-binding protein subunit 1): involved in, NAS PMID:21326824; IEA
- ncbp-2 (Nuclear cap-binding protein subunit 2): involved in, NAS PMID:21326824; IBA
- thoc-3 (WD_REPEATS_REGION domain-containing protein): involved in, IEA; IBA

Genes annotated directly: involved in, IBA (14):
aly-1, aly-2, aly-3, C02B10.4, hel-1, mcm-3AP, npp-2, npp-21, npp-5, pgl-1, tag-115, thoc-1, thoc-5, thoc-7

Genes annotated directly: involved in, IEA (4):
dss-1 nxf-1 thoc-2 T01C3.2

Complexes and other annotated entities (1):
- Nuclear cap-binding complex: involved in, NAS PMID:21326824

Further genes annotated to more specific terms (10):
C27F2.10, ddx-19, F13B12.1, npp-13, npp-15, npp-6, nxf-2, nxt-1, ran-1, Y53G8AR.6
